KEGG_MEDICUS_REFERENCE_CXCR4_GNAI_SRC_SIGNALING_PATHWAY
Homo sapiens, MSigDB 2026.2.Hs, KEGG MEDICUS pathways

Pathway Definition from KEGG: CXCL12 -> CXCR4 -> GNAI -> Src. CXCR4-GNAI-Src signaling pathway. Pathway ID: N01767. Pathway type: Reference. Pathway class: nt06533 Chemokine signaling.

Exact source: N01767

Members (9):
- LYN (LYN proto-oncogene, Src family tyrosine kinase)
- CXCL12 (C-X-C motif chemokine ligand 12)
- HCK (HCK proto-oncogene, Src family tyrosine kinase)
- GNAI3 (G protein subunit alpha i3)
- GNAI2 (G protein subunit alpha i2)
- GNAI1 (G protein subunit alpha i1)
- FGR (FGR proto-oncogene, Src family tyrosine kinase)
- SRC (SRC proto-oncogene, non-receptor tyrosine kinase)
- CXCR4 (C-X-C motif chemokine receptor 4)
